# KDM6B

Organism: Homo sapiens
Source: Harmonizome dataset Pathway Commons Protein-Protein Interactions
Set type: interacting protein
Association: protein-protein associations from low-throughput or high-throughput protein-protein interaction data
Measurement: association by data aggregation

lysine (K)-specific demethylase 6B.  (NCBI Entrez Gene Database, 23135)

Genes (41):
- H2BC7 (H2B clustered histone 7)
- H2BC21 (H2B clustered histone 21)
- SMAD3 (SMAD family member 3)
- KLF4 (KLF transcription factor 4)
- H2BC14 (H2B clustered histone 14)
- WAS (WASP actin nucleation promoting factor)
- H2AC6 (H2A clustered histone 6)
- CSNK2B (casein kinase 2 beta)
- H2AC7 (H2A clustered histone 7)
- H2AC14 (H2A clustered histone 14)
- H2AC19 (H2A clustered histone 19)
- H3C2 (H3 clustered histone 2)
- H2BC1 (H2B clustered histone 1)
- ESR1 (estrogen receptor 1)
- H2AX (H2A.X variant histone)
- H3-3A (H3.3 histone A)
- SMAD2 (SMAD family member 2)
- SMAD1 (SMAD family member 1)
- H2BC26 (H2B clustered histone 26)
- H2AZ1 (H2A.Z variant histone 1)
- TK1 (thymidine kinase 1)
- SMAD4 (SMAD family member 4)
- UBC (ubiquitin C)
- RBBP5 (RB binding protein 5, histone lysine methyltransferase complex subunit)
- H2BC13 (H2B clustered histone 13)
- H2BC9 (H2B clustered histone 9)
- H2BC12L (H2B clustered histone 12 like)
- WDR5 (WD repeat domain 5)
- H2BC11 (H2B clustered histone 11)
- H2AC4 (H2A clustered histone 4)
- H2AB1 (H2A.B variant histone 1)
- H3C15 (H3 clustered histone 15)
- H2BC5 (H2B clustered histone 5)
- ASH2L (ASH2 like, histone lysine methyltransferase complex subunit)
- H2AC20 (H2A clustered histone 20)
- H2BC15 (H2B clustered histone 15)
- SOX2 (SRY-box transcription factor 2)
- H2BC12 (H2B clustered histone 12)
- H2BC17 (H2B clustered histone 17)
- H4C6 (H4 clustered histone 6)
- H2BC3 (H2B clustered histone 3)

Link: http://www.ncbi.nlm.nih.gov/gene/23135
